Gene list: core promoter binding
Species: Homo sapiens
Database: Harmonizome dataset GO Molecular Function Annotations 2015
Description: Interacting selectively and non-covalently with the regulatory region composed of the transcription start site and binding sites for the basal transcription machinery. Binding may occur as a sequence specific interaction or as an interaction observed only once a factor has been recruited to the DNA by other factors. (Gene Ontology, GO_0001047)
Link: http://amigo.geneontology.org/amigo/term/GO:0001047
Set type: molecular function

Genes (129):
AGO1, AGO2, ATF4, BMAL1, CHD2, CIART, CLOCK, CREM, CRY1, DHX36, E2F1, E2F2, E2F3, E2F7, E2F8, EGR1, ELK1, ELK4, EP300, ESR1, ESR2, EZH2, FOS, FOXO3, FOXP3,
GADD45A, GATA1, GATA3, GATA6, GTF2B, H2AZ1, HDAC1, HDAC2, HDAC4, HDAC5, HDAC6, HEYL, HMGA2, HNF4A, HNRNPU, HOXB3, IFI16, INSM1, IRF7, KDM3A, KLF10, KMT2A, MACROH2A1, MAZ, MED1,
MEF2C, MEOX1, MITF, MTA1, MTF1, MYBBP1A, MYOCD, MYOD1, MYOG, NEUROG3, NFATC1, NFIL3, NFYA, NKX2-1, NKX3-1, NLRC5, NONO, NOTCH1, NPAS2, NR1D1, NR1D2, NR4A2, NRIP1, PARK7, PAX6,
PAX8, PDX1, PER2, PPARG, PRMT5, PROX1, PSPC1, RB1, RBMX, RBPJ, RELB, REST, RORA, RREB1, RUNX1, RUNX2, RUVBL2, SAFB, SFPQ, SIRT1, SMAD1, SMAD5, SMYD3, SOX1, SOX11,
SOX3, SOX4, SOX8, SOX9, SP1, SP3, SPI1, STAT1, STAT5A, STAT5B, STAT6, TAF1B, TAL1, TBR1, TFAP2A, TFAP2B, TFAP2C, THRAP3, TOP1, TP53, USP3, WBP2, XBP1, YAP1, ZNF277,
ZNF281, ZNF335, ZNF431, ZNF750
